Organism: Rattus norvegicus
Source: Enrichr library MoTrPAC 2023
Set type: genes responding to endurance training in rat tissues
Resource: https://motrpac-data.org/

Up-regulated or higher (7):
Fmo3 Lrrc71 Fat1 Islr Lamc3 Rnf113a1 Gstm2

Down-regulated or lower (42):
AABR07006310.1, AABR07034730.2, AABR07034739.1, AABR07065699.4, Abhd5, AC094348.3, AC109901.2, Atp13a2, Bcl2a1, C2, Ccna2, Cd33, Cd44, Clip2, Col17a1, Cotl1, Cyth4, Duox1, Fgr, Gns, Il17ra, Il1rn, Itgax, Itgb2, Cdk1,
Lpcat1, Lrrc25, Mcm2, Mki67, Myo1f, Nek6, Olr1, Plau, RT1-A1, RT1-A2, Scimp, Sdf2l1, Sele, Siglec1, Smarcb1, Syne4, Top2a

Gene list: T66-Lung Female 1W
